Gene set: lipid translocation (GO:0034204)
Species: Caenorhabditis elegans
Database: WormEnrichr library GO Biological Process AutoRIF
Set type: genes linked to the term through PubMed papers that mention both

Genes (80):
cyp-23A1, pqm-1, sod-3, cdc-42, asm-3, atp-3, ehbp-1, dys-1, acc-1, mdt-28, tgn-38, par-6, nhr-8, toca-1, ccz-1, wve-1, hsp-16.2, pod-2, daf-2, rab-5, daf-18, pkc-3, rol-6, eat-2, flcn-1,
drl-1, trx-3, ced-4, snx-3, sdpn-1, maf-1, K07C5.2, cpl-1, nhr-49, lbp-8, age-1, toca-2, daf-16, ftn-1, skn-1, ahr-1, mev-1, gst-4, eya-1, rme-1, sgk-1, C30H6.8, pha-4, lipl-4, daf-25,
rab-10, ced-5, nog-1, ehs-1, ril-1, chup-1, ced-8, nduf-7, atfs-1, egl-3, daf-36, rpl-9, fasn-1, rme-4, glod-4, nhr-80, rab-3, acs-20, mafr-1, cccp-1, rab-35, ced-1, vit-2, ced-2, smo-1,
cil-7, mrpl-36, tbc-10, ceh-34, fath-1
